Organism: Homo sapiens
Source: Harmonizome dataset HPO Gene-Disease Associations
Set type: phenotype
Association: gene-phenotype associations by mapping disease genes to disease phenotypes
Measurement: association by data aggregation

Genes (16):
- ATP7A (ATPase copper transporting alpha)
- CASP8 (caspase 8)
- COG4 (component of oligomeric golgi complex 4)
- COG6 (component of oligomeric golgi complex 6)
- CR2 (complement C3d receptor 2)
- ETHE1 (ETHE1 persulfide dioxygenase)
- HEXB (hexosaminidase subunit beta)
- IKBKB (inhibitor of nuclear factor kappa B kinase subunit beta)
- IL21 (interleukin 21)
- IL21R (interleukin 21 receptor)
- IL2RA (interleukin 2 receptor subunit alpha)
- IL2RG (interleukin 2 receptor subunit gamma)
- ITCH (itchy E3 ubiquitin protein ligase)
- LRBA (LPS responsive beige-like anchor protein)
- SLC10A2 (solute carrier family 10 member 2)
- SLC5A1 (solute carrier family 5 member 1)

Gene set: chronic diarrhea
The presence of chronic diarrhea, which is usually taken to mean diarrhea that has persisted for over 4 weeks. (Human Phenotype Ontology, HP_0002028)
Link: http://compbio.charite.de/hpoweb/showterm?id=HP:0002028
